# DEFA6

Organism: Homo sapiens
Source: Enrichr library BioPlex 2017
Set type: proteins that physically interact with the named protein or belong to its complex
Resource: http://bioplex.hms.harvard.edu/

Genes (14):
RBPMS2 FBXO11 MIPEP CTSF IP6K1 YAP1 ACTB VWA1 POTEE ZFYVE9 PZP ACTBL2 ZFPM1 EXTL3
